ectopia lentis with ectopia of pupil
Xenopus tropicalis, Alliance of Genome Resources disease annotations

An eye disease characterized by displacement of the lenses and the pupils in association with other ocular anomalies that has material basis in homozygous or compound heterozygous mutation mutation in the ADAMTSL4 gene on chromosome 1q21.2.

Identifier: DOID:0111648
Synonyms: ectopia lentis et pupillae
Parent terms: is a autosomal recessive disease; is a pupil disease; is a Ectopia Lentis
Evidence codes: IEA electronic annotation

Associated genes (1):
- adamtsl4 (ADAMTS like 4): implicated via orthology, IEA based on ADAMTSL4 (Hsa), adamtsl4 (Dre)
